# hypomyelinating leukodystrophy 9

Organism: Xenopus laevis
Source: Alliance of Genome Resources disease annotations
Evidence codes: IEA electronic annotation

A hypomyelinating leukodystrophy characterized by delayed psychomotor development, spasticity, and nystagmus starting in the first year of life that has material basis in compound heterozygous mutation in the RARS gene on chromosome 5q34.

Associated genes (1):
- rars1.S (arginyl-tRNA synthetase 1 S homeolog): implicated via orthology, IEA based on RARS1 (Hsa)

Identifier: DOID:0060791
Synonyms: HLD9; RARS1-RELATED CONDITION; RARS-related autosomal recessive hypomyelinating leukodystrophy; RARS-RELATED DISORDERS
Parent terms: is a autosomal recessive disease; is a hypomyelinating leukodystrophy
